Organism: Drosophila melanogaster
Source: FlyEnrichr library GO Biological Process GeneRIF Predicted zscore
Set type: genes predicted for the term from their co-expression with genes already linked to it

Genes (78):
- Ace (Acetylcholine esterase)
- Actbeta (Activin-beta)
- Aplip1 (APPL-interacting protein 1)
- Appl (beta amyloid protein precursor-like)
- Arr2 (Arrestin 2)
- bchs (blue cheese)
- bdl (borderless)
- Blimp-1 (Blimp-1)
- Cadps (Calcium-dependent secretion activator)
- CarT (Carcinine transporter)
- CASK (CASK)
- Cds (CDP-diacylglycerol synthase)
- comt (comatose)
- Cow (Carrier of Wingless)
- cpo (couch potato)
- Culd (CUB and LDLa domain)
- Dfd (Deformed)
- dlg1 (discs large 1)
- elav (embryonic lethal abnormal vision)
- eys (eyes shut)
- Fbxl4 (F box and leucine-rich-repeat gene 4)
- fred (friend of echinoid)
- futsch (futsch)
- fwe (flower)
- Galphaq (G protein alpha subunit q)
- Ggamma1 (G protein gamma subunit 1)
- Hs3st-A (Heparan sulfate 3-O sulfotransferase-A)
- hth (homothorax)
- inaD (inactivation no afterpotential D)
- lap (like-AP180)
- Lar (Leukocyte-antigen-related-like)
- Mhcl (Myosin heavy chain-like)
- Mob2 (Mob2)
- Nep3 (Neprilysin 3)
- ninaB (neither inactivation nor afterpotential B)
- ninaC (neither inactivation nor afterpotential C)
- Nlg2 (Neuroligin 2)
- norpA (no receptor potential A)
- Nrx-1 (Neurexin 1)
- nSyb (neuronal Synaptobrevin)
- nwk (nervous wreck)
- Pdh (Photoreceptor dehydrogenase)
- per (period)
- PKD (Protein Kinase D)
- Pkn (Protein kinase N)
- Pph13 (PvuII-PstI homology 13)
- qvr (quiver)
- Rab3 (Rab3)
- Rbp (RIM-binding protein)
- rdgB (retinal degeneration B)
- repo (reversed polarity)
- rg (rugose)
- Rh7 (Rhodopsin 7)
- Schip1 (Schwannomin interacting protein 1)
- sdt (stardust)
- Sema1a (Semaphorin 1a)
- sgg (shaggy)
- Shal (Shaker cognate l)
- shi (shibire)
- Sidpn (similar to Deadpan)
- Sik2 (Salt-inducible kinase 2)
- siz (schizo)
- stmA (stambha A)
- stops (slow termination of phototransduction)
- Sxl (Sex lethal)
- Syn (Synapsin)
- Syt1 (Synaptotagmin 1)
- Syt4 (Synaptotagmin 4)
- t (tan)
- tau (tau)
- Ten-a (Tenascin accessory)
- ths (thisbe)
- tow (target of wingless)
- trp (transient receptor potential)
- trpl (transient receptor potential-like)
- unc-104 (uncoordinated-104)
- wit (wishful thinking)
- wnd (wallenda)

Gene set: regulation of rhodopsin gene expression (GO:0007468)
